regulation of potassium ion transmembrane transport (GO:1901379)
Mus musculus, miEAA, GO Annotations indirect mature

microRNAs (34):
- mmu-let-7b-5p
- mmu-miR-124-3p
- mmu-miR-149-5p
- mmu-miR-181a-5p
- mmu-miR-19b-3p
- mmu-miR-223-3p
- mmu-miR-24-3p
- mmu-miR-297a-5p
- mmu-miR-297b-5p
- mmu-miR-297c-5p
- mmu-miR-301b-3p
- mmu-miR-3105-5p
- mmu-miR-329-3p
- mmu-miR-340-5p
- mmu-miR-34b-5p
- mmu-miR-362-3p
- mmu-miR-365-3p
- mmu-miR-425-5p
- mmu-miR-466d-5p
- mmu-miR-466i-3p
- mmu-miR-466i-5p
- mmu-miR-466k
- mmu-miR-466l-5p
- mmu-miR-490-3p
- mmu-miR-5101
- mmu-miR-5114
- mmu-miR-590-3p
- mmu-miR-654-3p
- mmu-miR-664-3p
- mmu-miR-694
- mmu-miR-758-3p
- mmu-miR-7b-5p
- mmu-miR-875-3p
- mmu-miR-9-5p
